# abnormal inner ear morphology

Organism: Mus musculus
Source: Mouse Genome Informatics, Mammalian Phenotype annotations of single-gene genotypes

any structural anomaly of any components of the labyrinth, including the semicircular canals, vestibule and cochlea

Genes whose perturbation gives this phenotype (55):
- Anp32b (acidic nuclear phosphoprotein 32 family member B): Anp32b<tm1Mak>/Anp32b<tm1Mak> PMID:21636789
- Ap3d1 (adaptor-related protein complex 3, delta 1 subunit): Ap3d1<mh>/Ap3d1<mh> PMID:4448900
- Atp2b2 (ATPase, Ca++ transporting, plasma membrane 2): Atp2b2<tm1Ges>/Atp2b2<tm1Ges> PMID:9668038
- Atp6v0a4 (ATPase, H+ transporting, lysosomal V0 subunit A4): Atp6v0a4<tm1.1Fekf>/Atp6v0a4<tm1.1Fekf> PMID:22872862
- Cachd1 (cache domain containing 1): Cachd1<tow>/Cachd1<tow> PMID:34388681; Cachd1<em1Kjn>/Cachd1<em1Kjn> PMID:34388681
- Cdh23 (cadherin related 23 (otocadherin)): Cdh23<v-7J>/Cdh23<v-7J>
- cir (circling): cir/cir PMID:11924819
- Cmah (cytidine monophospho-N-acetylneuraminic acid hydroxylase): Cmah<tm1Ykoz>/Cmah<tm1Ykoz> PMID:17420276
- Ednrb (endothelin receptor type B): Ednrb<s-l>/Ednrb<s-l> PMID:6049665
- Espn (espin): Espn<je>/Espn<je>
- Eya1 (EYA transcriptional coactivator and phosphatase 1): Eya1<tm1Rilm>/Eya1<tm1Rilm> PMID:16916509
- Fgf10 (fibroblast growth factor 10): Fgf10<tm1Ska>/Fgf10<tm1Ska> PMID:11062007
- Fgf3 (fibroblast growth factor 3): Fgf3<tm1Mrc>/Fgf3<tm1Mrc> PMID:8223243; Fgf3<tm2Mrc>/Fgf3<tm2Mrc> PMID:8223243
- Fgfr1 (fibroblast growth factor receptor 1): Fgfr1<Hspy>/Fgfr1<+> PMID:15630379
- Foxi1 (forkhead box I1): Foxi1<tm1Sven>/Foxi1<tm1Sven> PMID:9843211; Foxi1<tm1Sven>/Foxi1<tm1Sven> PMID:12642503
- Gata3 (GATA binding protein 3): Gata3<tm1Gsv>/Gata3<tm1Gsv> PMID:11135239; Gata3<tm2Gsv>/Gata3<tm2Gsv> PMID:11135239
- Gbx2 (gastrulation brain homeobox 2): Gbx2<tm1.1Mrt>/Gbx2<tm1.1Mrt> PMID:15829521
- Hmgxb3 (HMG box domain containing 3): Hmgxb3<tm1a(EUCOMM)Wtsi>/Hmgxb3<tm1a(EUCOMM)Wtsi>
- hml: hml/hml PMID:21179397
- Hmx2 (H6 homeobox 2): Hmx2<tm1Tlu>/Hmx2<tm1Tlu> PMID:11748138
- Hmx3 (H6 homeobox 3): Hmx3<tm1Ebo>/Hmx3<tm1Ebo> PMID:9389661
- Hoxa1 (homeobox A1): Hoxa1<tm1Ipc>/Hoxa1<tm1Ipc> PMID:11528388; Hoxa1<tm1Mrc>/Hoxa1<tm1Mrc> PMID:1346922
- Idua (iduronidase, alpha-L): Idua<tm1Efn>/Idua<tm1Efn> PMID:17101178
- Ift88 (intraflagellar transport 88): Ift88<Tg737Rpw>/Ift88<Tg737Rpw> PMID:12701101
- Ildr1 (immunoglobulin-like domain containing receptor 1): Ildr1<Gt(D178D03)Wrst>/Ildr1<Gt(D178D03)Wrst> PMID:25217574
- Kcne1 (potassium voltage-gated channel, Isk-related subfamily, member 1): Kcne1<pkr>/Kcne1<pkr> PMID:11003695
- Kcnq1 (potassium voltage-gated channel, subfamily Q, member 1): Kcnq1<tm1Kpfe>/Kcnq1<tm1Kpfe> PMID:11226272
- Lmx1a (LIM homeobox transcription factor 1 alpha): Lmx1a<dr-10J>/Lmx1a<dr-10J>; Lmx1a<mtl>/Lmx1a<mtl> PMID:23226461
- m12Anu: m12Anu/m12Anu PMID:24086324
- Mafb (MAF bZIP transcription factor B): Mafb<kr>/Mafb<kr> PMID:14207033
- Mitf (melanogenesis associated transcription factor): Mitf<mi-ce>/Mitf<mi-ce> PMID:8776879
- Morc2a (microrchidia 2A): Morc2a<em1(IMPC)Wtsi>/Morc2a<em1(IMPC)Wtsi>
- Naglu (alpha-N-acetylglucosaminidase (Sanfilippo disease IIIB)): Naglu<tm1Efn>/Naglu<tm1Efn> PMID:17712420
- nv (Nijmegen waltzer): nv/nv PMID:5509942
- Otx1 (orthodenticle homeobox 1): Otx1<tm3(OTX2)Asim>/Otx1<tm3(OTX2)Asim> PMID:10068635; Otx1<tm1Asim>/Otx1<tm1Asim> PMID:10068635
- Pax2 (paired box 2): Pax2<tm1Cjt>/Pax2<tm1Cjt> PMID:11804780; Pax2<tm1Pgr>/Pax2<tm1Pgr> PMID:15242798; Pax2<tm1Mbu>/Pax2<tm1Mbu> PMID:10934015; 2 more
- Pv (pivoter): Pv/Pv<+>
- Rala (Ras like proto-oncogene A): Rala<tm1a(EUCOMM)Wtsi>/Rala<tm1a(EUCOMM)Wtsi>
- rg: rg/rg
- Rpgrip1l (Rpgrip1-like): Rpgrip1l<tm1a(EUCOMM)Wtsi>/Rpgrip1l<tm1a(EUCOMM)Wtsi>
- Scube3 (signal peptide, CUB domain, EGF-like 3): Scube3<m1Mhda>/Scube3<m1Mhda> PMID:27815347
- Sfswap (splicing factor SWAP): Sfswap<Tg(Tyr)2267BOve>/Sfswap<Tg(Tyr)2267BOve>
- Six1 (sine oculis-related homeobox 1): Six1<tm1Kwk>/Six1<tm1Kwk> PMID:14695375; Six1<tm1Mair>/Six1<tm1Mair> PMID:12834866
- Slc12a2 (solute carrier family 12, member 2): Slc12a2<K842*>/Slc12a2<K842*> PMID:24009395
- Slc12a7 (solute carrier family 12, member 7): Slc12a7<tm1Tjj>/Slc12a7<tm1Tjj> PMID:11976689
- Slc25a13 (solute carrier family 25 (mitochondrial carrier, adenine nucleotide translocator), member 13): Slc25a13<hspn>/Slc25a13<hspn> PMID:29301908
- Slc26a4 (solute carrier family 26, member 4): Slc26a4<tm1Egr>/Slc26a4<tm1Egr> PMID:11152663; Slc26a4<loop>/Slc26a4<loop> PMID:24760582
- Sox2 (SRY (sex determining region Y)-box 2): Sox2<ysb>/Sox2<ysb> PMID:15846349; Sox2<lcc>/Sox2<lcc> PMID:15846349
- Srrm4 (serine/arginine repetitive matrix 4): Srrm4<bv>/Srrm4<bv> PMID:3986619
- Tbx1 (T-box 1): Tbx1<tm1Bem>/Tbx1<tm1Bem> PMID:15084464; Tbx1<tm1Dsr>/Tbx1<tm1Dsr> PMID:15469978; Tbx1<tm1.1Dsr>/Tbx1<tm1.1Dsr> PMID:15469978; 3 more
- Tnfrsf11b (tumor necrosis factor receptor superfamily, member 11b (osteoprotegerin)): Tnfrsf11b<tm1Khs>/Tnfrsf11b<tm1Khs> PMID:16564235; Tnfrsf11b<tm1Khs>/Tnfrsf11b<tm1Khs> PMID:16467704
- Tyrp1 (tyrosinase-related protein 1): Tyrp1<B-lt>/Tyrp1<B-lt> PMID:8248019; Tyrp1<B-lt>/Tyrp1<+> PMID:8248019
- Vangl2 (VANGL planar cell polarity 2): Vangl2<Lp>/Vangl2<Lp> PMID:5912439
- Whl (wheels): Whl/Whl<+> PMID:7635289
- Zeb1 (zinc finger E-box binding homeobox 1): Zeb1<Tw>/Zeb1<Tw> PMID:13539273; Zeb1<Tw>/Zeb1<Tw> PMID:10669096; Zeb1<Tw>/Zeb1<+> PMID:10669096

Further genes annotated to more specific terms (272):
Acan, Actb, Actg1, Adgrv1, Alg10, Ankrd6, Ap1g1, Apoe, Arb2a, Atf2, Atg4b, Atg5, Atoh1, Atp6v1b1, Atp8b1, Baiap2l2, Barhl1, Bbs1, Bbs4, Bdnf, Bloc1s5, Bloc1s6, Bmp4, Bmp7, Bsn,
Cacna1d, Cacng2, Calca, Casp3, Cc2d2a, Cdc14a, Cdkn1b, Cdkn2d, Ceacam16, Celsr1, Cert1, Chd7, Chrd, Chrna10, Chrna9, Cib2, Cib3, Cldn11, Cldn14, Cldn9, Clic5, Clrn1, Clrn2, Cm, co,
Cobl, Col11a1, Col11a2, Col4a3, Col9a1, cosa, Crsl, Cyba, Cys1, Dchs1, Dlx5, Duox2, Dusp6, Dvl3, Efnb2, Elmod1, Elmod3, Emx2, Enpp1, Eps8, Eps8l2, Ercc1, Ercc6, Ercc8, Espnl,
Esr2, Fas, Fat4, Fbxo2, Fgf20, Fgf9, Fgfr2, Fgfr3, Fign, Foxi3, Fscn2, Fuz, Fzd4, Gabra5, Gabrb2, Gabrb3, Gas1, Gas2, Gfi1, Gjb6, Gli3, Gpsm2, Gpx1, Grid1, Grxcr1,
Grxcr2, Gsdme, Gy, H13, hb, Hes1, Hes5, Hgf, Hoxa2, Hoxb2, Hpn, Hr, Hspg2, Ids, Ift56, Igf1, Igf1r, Insc, Itga8, Jag1, Jag2, Kcnj10, Kcnma1, Kcnq4, Kit,
Klc2, Klhl18, Kmt2d, Lama2, Lhfpl5, Lmo4, Loxhd1, Lrig3, Lrp2, Lrp6, Lrrn1, Man2b1, Map3k1, Marveld2, Mcoln3, Mctp1, Memo1, Mif, Mir96, mix, Mkks, Mks1, mpc285H, mpc312H, Mpv17,
Msrb3, Myo15a, Myo3a, Myo3b, Myo6, Myo7a, Ndp, Nfix, Nfkb1, Ngfr, nmf118, Nog, Notch1, Nox3, Noxo1, Nptn, Nr2f1, Nr4a3, Ntn1, Ntrk2, Ntrk3, Oc90, Ocm, Osbpl2, Otoa,
Otof, Otog, Otop1, Otos, P2rx2, Pax3, Pax8, Pcdh15, Pdzd7, Phex, Pknox2, Pls1, Polg, Pou1f1, Pou3f4, Pou4f3, Ppip5k2, pr, Prickle1, Prrx1, Psap, Psph, Ptk7, Ptpn11, Ptprq,
pvt, rda, Rdx, Rest, Ripor2, Ror1, Ror2, Rpl38, Rubie, S1pr2, Scarb2, Scrib, Sec24b, Shh, Sig, Slc12a6, Slc17a8, Slc19a2, Slc1a3, Slc26a5, Slc30a4, Slc44a2, Slc4a11, Slc4a7, Slc7a14,
Slc7a8, Slitrk6, Smg9, Smpx, Sobp, Sod1, Sox10, Sox9, Spry2, Stk32a, Strc, Sun1, sy, Syne4, Synj2, Tbx10, Tecta, Tectb, Tgfb2, thd, Thra, Thrb, Tmc1, Tmem43, Tmem63b,
Tmie, Tmprss3, Tmtc4, Tomt, Tpo, Tprn, Traf6, Triobp, Tshr, Tspan12, Tub, Ucn, Ush1c, Ush1g, Ush2a, Usp53, Vangl1, Wbp2, Wdpcp, Wfs1, Whrn, Wt

Identifier: MP:0000026
Parent terms: is a abnormal ear morphology
Child terms with annotated genes: abnormal cochlea morphology (260); abnormal inner ear vestibule morphology (88); abnormal membranous labyrinth morphology (279); abnormal otic capsule morphology (22); abnormal hair cell morphology (222); abnormal sulcus ampullaris morphology (3); abnormal inner ear canal morphology (78); abnormal internal auditory canal morphology (1); abnormal bony labyrinth (12); abnormal round window morphology (6); absent inner ear (5); inner ear hypoplasia (4); inner ear cyst (5); abnormal vestibular aqueduct morphology (2); abnormal inner ear development (14)
